Charcot-Marie-Tooth disease, demyelinating, type 1J
Homo sapiens, GenCC gene-disease validity submissions

Identifier: MONDO:0859311

Genes (1):
- ITPR3 (inositol 1,4,5-trisphosphate receptor type 3): limited (autosomal dominant, Ambry Genetics); definitive (autosomal dominant, Ambry Genetics); limited (autosomal dominant, Labcorp Genetics (formerly Invitae)) PMID:24627108 PMID:27549087; strong (autosomal dominant, PanelApp Australia) PMID:24627108 PMID:32949214; 2 more
